# spermatid development (GO:0007286)

Organism: Drosophila melanogaster
Source: FlyEnrichr library GO Biological Process GeneRIF
Set type: genes linked to the term through PubMed papers that mention both

Genes (9):
AGO2, wrd, Lam, wdb, mir-9a, BigH1, p53, mei-S332, bam
